# trigeminal nerve disease

Organism: Drosophila melanogaster
Source: Alliance of Genome Resources disease annotations
Evidence codes: IEA electronic annotation

Diseases of the trigeminal nerve or its nuclei, which are located in the pons and medulla. The nerve is composed of three divisions: ophthalmic, maxillary, and mandibular, which provide sensory innervation to structures of the face, sinuses, and portions of the cranial vault. The mandibular nerve also innervates muscles of mastication. Clinical features include loss of facial and intra-oral sensation and weakness of jaw closure. Common conditions affecting the nerve include brain stem ischemia, INFRATENTORIAL NEOPLASMS, and TRIGEMINAL NEURALGIA.

Associated genes (1):
- p53 (p53): marker via orthology, IEA based on Tp53 (Rno)

Further genes annotated to more specific terms (3):
Cdk5 Cdk5alpha CG8916

Identifier: DOID:561
Synonyms: cranial nerve V diseases; Fifth Cranial Nerve Diseases; Idiopathic Trigeminal Neuropathy; Raeder Paratrigeminal Syndrome; trigeminal nerve diseases; Trigeminal Nerve Disorder
Parent terms: is a facial neuralgia; is a cranial nerve disease
Child terms with annotated genes: trigeminal neuralgia (3)
